# phagocytosis, engulfment

Organism: Xenopus tropicalis
Source: Gene Ontology annotations
Aspect: biological process
Evidence codes: IBA biological aspect of ancestor

The internalization of bacteria, immune complexes and other particulate matter or of an apoptotic cell by phagocytosis, including the membrane and cytoskeletal processes required, which involves one of three mechanisms: zippering of pseudopods around a target via repeated receptor-ligand interactions, sinking of the target directly into plasma membrane of the phagocytosing cell, or induced uptake via an enhanced membrane ruffling of the phagocytosing cell similar to macropinocytosis.

Genes annotated directly (2):
- bin2 (bridging integrator 2): involved in, IBA
- arhgap25 (Rho GTPase activating protein 25): involved in, IBA

Further genes annotated to more specific terms (11):
adgrb1, havcr1, LOC100488536, LOC101732881, LOC116409453, megf10, timd4, xkr4, xkr6, xkr7, xkr8

Identifier: GO:0006911
Parent terms: is a plasma membrane invagination; part of phagocytosis
Child terms with annotated genes: engulfment of apoptotic cell (6); cytoskeletal rearrangement involved in phagocytosis, engulfment (5)
